Organism: Homo sapiens
Source: Harmonizome dataset HPO Gene-Disease Associations
Set type: phenotype
Association: gene-phenotype associations by mapping disease genes to disease phenotypes
Measurement: association by data aggregation

Genes (25):
- LIPA (lipase A, lysosomal acid type)
- STXBP2 (syntaxin binding protein 2)
- GBE1 (1,4-alpha-glucan branching enzyme 1)
- HEXB (hexosaminidase subunit beta)
- CLCN7 (Cl-/H+ antiporter 7)
- TALDO1 (transaldolase 1)
- LBR (lamin B receptor)
- ABCD3 (ATP binding cassette subfamily D member 3)
- PEX2 (peroxisomal biogenesis factor 2)
- CSF3R (colony stimulating factor 3 receptor)
- RBM8A (RNA binding motif protein 8A)
- CA2 (carbonic anhydrase 2)
- FGFR2 (fibroblast growth factor receptor 2)
- LPL (lipoprotein lipase)
- TREX1 (three prime repair exonuclease 1)
- CAV1 (caveolin 1)
- IL2RA (interleukin 2 receptor subunit alpha)
- RNASEH2A (ribonuclease H2 subunit A)
- SC5D (sterol-C5-desaturase)
- PSAP (prosaposin)
- CTSA (cathepsin A)
- UNC13D (unc-13 homolog D)
- IDUA (alpha-L-iduronidase)
- TNFSF11 (TNF superfamily member 11)
- RNASEH2C (ribonuclease H2 subunit C)

Gene set: hepatosplenomegaly
Simultaneous enlargement of the liver and spleen. (Human Phenotype Ontology, HP_0001433)
Link: http://compbio.charite.de/hpoweb/showterm?id=HP:0001433
